GO term: SHREC complex
Species: Candida dubliniensis CD36
Database: Gene Ontology annotations
Description: A histone deacetylase complex that contains a core of four proteins -- Clr1, Clr2, Clr3, and Mit1 in fission yeast -- and localizes to all heterochromatic regions in the genome as well as some euchromatic sites. The complex is involved in regulating nucleosome positioning to assemble higher-order chromatin structures.
Identifier: GO:0070824
Synonyms: Snf2/HDAC containing repressor complex; Snf2/Hdac repressive complex
Parent terms: is a NuRD complex
Aspect: cellular component
Evidence codes: IEA electronic annotation

Genes annotated directly (1):
- HDA1 (histone deacetylase): part of, IEA
